Organism: Caenorhabditis elegans
Source: WormEnrichr library RNAi Phenotypes WormBase 2018
Set type: genes associated with a phenotype

Genes (371):
abi-1, acs-4, adsl-1, ain-1, alg-1, ant-1.3, arf-1, arf-5, arp-1, arp-11, asd-2, aspm-1, atg-3, attf-3, B0207.6, bar-1, bcl-11, ben-1, bet-1, blmp-1, bub-1, bud-13, C03A7.2, C15C6.1, C15C6.3,
C24H11.2, C36E8.4, cash-1, ccnk-1, cct-4, cdc-37, cdk-12, cdk-2, cdk-4, cdl-1, cdt-2, ced-10, ceh-18, cel-1, cgh-1, chp-1, chtl-1, clec-1, clr-1, cls-2, cogc-1, cogc-3, cogc-4, col-114, col-133,
col-48, col-92, col-93, col-94, cpar-1, cpd-1, cpf-1, crh-2, cri-3, crn-1, cul-4, cuti-1, cyh-1, cyk-1, cyk-4, D1046.2, D2045.9, daf-18, dcaf-1, dcp-66, dcr-1, ddx-15, ddx-23, ddx-46, div-1,
dlc-1, dli-1, dmd-5, dnc-1, dnj-22, dnsn-1, dpy-21, dpy-22, dpy-5, dre-1, drp-1, dsh-2, dxbp-1, dyci-1, ect-2, egal-1, egl-18, egl-27, egl-43, ego-2, ehbp-1, eif-3.D, eif-3.G, ekl-6, ell-1,
elpc-2, elt-1, ent-1, ent-2, epi-1, evl-20, F14D7.2, F31F4.1, F33H2.2, F37B12.1, F54C9.9, F56B3.4, fbf-2, fkb-6, fkh-6, fln-2, fnta-1, fos-1, gfi-2, glb-12, gld-2, gls-1, gon-1, grdn-1, gsa-1,
gsto-1, gtf-2E1, gtf-2F2, H20J04.4, hasp-2, hbl-1, hcp-3, him-4, hlh-28, hlh-29, hmg-1.2, hmgs-1, hmp-2, hrpa-1, hrpu-1, hsp-110, hsr-9, htz-1, ifb-1, ifc-2, imp-2, ina-1, inx-12, inx-13, isw-1,
kbp-1, kdin-1, kin-1, kin-10, kle-2, klf-3, larp-1, let-19, let-268, let-49, let-526, let-653, let-711, let-765, let-92, lin-28, lin-29, lin-35, lin-40, lin-41, lin-42, lin-9, lrp-1, M117.3, M57.2,
madf-3, magi-1, mak-1, mat-3, mbk-2, mdt-10, mdt-18, mdt-28, mdt-30, mdt-4, mdt-8, mec-12, mec-7, mek-2, mel-28, mep-1, mex-1, mex-6, mig-5, mig-6, mlt-2, mog-5, mrpl-23, mrpl-54, mtr-4,
mus-101, myrf-1, mys-1, nap-1, ncbp-1, ncbp-2, ndc-80, ned-8, nekl-2, nekl-3, nmy-2, nono-1, npl-4.1, npl-4.2, npp-3, nprl-3, ntl-2.1, nud-1, orc-1, orc-2, orc-4, orc-5, osm-11, paa-1, pab-1,
pap-1, par-2, par-5, pas-3, pash-1, pax-3, pfd-3, phkg-1, pir-1, pitr-1, pole-1, pole-2, pop-1, ppfr-4, pqn-84, pri-1, prmt-1, prp-17, prp-18, prp-19, prp-21, prp-31, prpf-4, pry-1, puf-9,
pup-2, R05D3.8, R07H5.11, R144.11, rab-10, rack-1, rae-1, rbm-22, rbm-25, rbm-34, rbm-39, rbx-1, rege-1, repo-1, rfp-1, rnp-4, rnp-6, rnr-2, rpa-2, rpap-2, rsp-2, rsp-4, rsp-6, rsp-8, sacy-1,
sams-3, san-1, sas-4, sas-6, sdc-3, sdz-30, sec-10, sec-8, sel-8, ser-3, sex-1, sfa-1, sft-4, skr-1, skr-18, slc-9B.1, smc-3, snb-1, snpc-3.4, snr-2, sop-2, sor-1, sox-2, spd-1, sptf-3,
sqst-5, str-161, suco-1, sur-6, syf-2, sys-1, syx-5, T08B2.11, T08B2.4, T19B10.2, T21B10.3, tag-267, tba-1, tba-2, tba-4, tbb-1, tbb-2, tbb-4, tbcd-1, teg-4, ten-1, tiar-1, tln-1, tni-1, top-1,
tra-1, tra-2, trr-1, uba-1, ubc-12, ubc-25, ubc-9, ula-1, unc-116, unc-120, unc-37, unc-59, unc-61, uri-1, use-1, usp-39, vab-10, vhp-1, vps-37, vps-39, wrn-1, wve-1, xpd-1, xpo-1, xrn-1,
xrn-2, Y19D2B.1, Y47G6A.30, Y47G6A.9, Y49E10.21, Y49F6B.2, Y51H7C.41, Y51H7C.9, Y53G8AR.9, Y54E10BL.1, Y55D5A.1, Y57A10A.27, Y73E7A.8, Y87G2A.1, ZC262.7, zfh-2, zfp-2, ZK1128.3, ZK262.8, ZK546.19, ZK632.2

Gene set: exploded through vulva WBPhenotype:0000038
